# Nfkbiz (nuclear factor of kappa light polypeptide gene enhancer in B cells inhibitor, zeta)

Organism: Mus musculus
Source: RegNetwork

Targets (13):
- Map3k8 (mitogen-activated protein kinase kinase kinase 8)
- Cxcl1 (C-X-C motif chemokine ligand 1)
- Nfkb1 (nuclear factor of kappa light polypeptide gene enhancer in B cells 1, p105)
- Zfp36 (zinc finger protein 36)
- Elf5 (E74-like factor 5)
- Nfkb2 (nuclear factor of kappa light polypeptide gene enhancer in B cells 2, p49/p100)
- Ier3 (immediate early response 3)
- Il1a (interleukin 1 alpha)
- Ikbkg (inhibitor of kappaB kinase gamma)
- Rela (Rela proto-oncogene, NFKB subunit)
- Il1b (interleukin 1 beta)
- Ehf (ets homologous factor)
- Tnfaip3 (tumor necrosis factor, alpha-induced protein 3)
